Organism: Mus musculus
Source: miEAA, GO Annotations indirect mature

microRNAs (1):
mmu-miR-17-5p

microRNA set: acetoacetyl-CoA reductase activity (GO:0018454)
